Relations of Homo sapiens CYTH3 in curated interaction databases, through Pathway Commons

CYTH3 interacts with APEX1 (BioGRID) [PMID 28986522]; ARF6 (DIP) [PMID 17167487]; ARFIP2 (IntAct/BioGRID) [PMID 32296183]; CALCOCO1 (IntAct/BioGRID/HPRD) [PMID 16189514]; CCDC120 (IntAct/BioGRID) [PMID 25416956, 28514442, 32296183, 33961781]; CNKSR1 (IntAct/BioGRID/HPRD) [PMID 16189514, 25416956, 28514442, 32296183, 33961781]; CYTH1 (BioGRID) [PMID 33961781]; CYTH2 (DIP) [PMID 17167487]; CYTIP (IntAct/BioGRID/HPRD) [PMID 12606567, 26186194, 28514442, 33961781]; ESR2 (BioGRID) [PMID 29509190]; FOSL2 (IntAct/BioGRID) [PMID 26186194, 28514442, 33961781]; FRMD4B (HPRD) [PMID 11445584]; GNAQ (BioGRID) [PMID 17846866]; GPS2 (IntAct/BioGRID) [PMID 26186194, 28514442, 33961781]; IFI35 (IntAct/BioGRID) [PMID 32296183, 33961781]; INAVA (IntAct/BioGRID) [PMID 28514442, 29420262, 30355448, 33961781]; INSR (IntAct/DIP) [PMID 17167487]; IPCEF1 (IntAct/BioGRID) [PMID 12920129, 28514442, 32296183, 33961781]; IQCJ-SCHIP1 (BioGRID) [PMID 33961781]; IRS1 (IntAct/DIP) [PMID 17167487]; ITSN1 (IntAct) [PMID 35914814]; KIF14 (BioGRID) [PMID 31586073]; METTL3 (BioGRID) [PMID 35831314]; MTMR7 (BioGRID) [PMID 27432908]; ODAD1 (BioGRID) [PMID 33961781].
CYTH3 interacts with OIP5 (IntAct/BioGRID) [PMID 26186194, 28514442, 33961781]; PIK3CA (BioGRID) [PMID 21041639]; PRKN (BioGRID) [PMID 35256949]; SCHIP1 (BioGRID) [PMID 33961781]; SYCE1 (IntAct/BioGRID) [PMID 25416956, 33961781]; TAMALIN (HPRD) [PMID 10828067]; TOP3B (BioGRID) [PMID 35748872]; TRIM25 (BioGRID) [PMID 29117863]; VIRMA (BioGRID) [PMID 29507755]; WDR83 (BioGRID) [PMID 26186194, 33961781].
CYTH3 is in a complex with TAMALIN (CORUM) [PMID 10828067].